Lymphoblastoid BTO:0000773 X126.126 HM12.GM12878
Homo sapiens, Enrichr library ProteomicsDB 2020

Set type: proteins with high abundance in a cell line or tissue by mass spectrometry
Resource: https://www.proteomicsdb.org/

Genes (407):
CNBP, HP1BP3, GABARAPL2, SLC39A7, LGMN, DSC2, NUDT3, GCC1, SLAMF6, SEC13, UBXN1, TAP1, PMVK, C18orf32, DPM1, PSMA6, SP110, TBCB, CIAPIN1, DLST, SEC31A, NDUFB6, CYTH1, MAPK15, ADAT1,
ALG1, RRBP1, KIAA1143, DNAJC7, AHCYL1, TMEM245, NAA15, EIF2B1, STAG2, HSPBP1, AIP, SRA1, DAD1, FARSA, NOLC1, NDUFS2, TUBGCP2, EXOSC6, LAP3, IGBP1, AGFG2, EMC2, MRPL30, USP40, UBE2D1,
RPL36AL, POLI, MAD2L1, FCRLA, EIF4G1, TOMM5, TOMM70, CRYZ, CTSZ, NDEL1, TM9SF4, MANSC1, CACNG6, RTEL1, TGOLN2, NT5DC1, ORC4, SRSF6, PGK2, PFDN5, CTH, TPCN1, VAMP8, SLC16A1, RBM33,
DDX56, GPCPD1, EHD4, MAP7D1, PQBP1, THOP1, PSMC2, ZRANB2, SFT2D2, CNPY3, CHMP4A, FAAP100, LITAF, AHDC1, STT3A, SRSF9, MYH11, IDI1, DDX51, NOVA2, MRPL45, DHX16, KYNU, CDC37, AFM,
TMX1, MESD, PRPSAP2, EPN1, COX6C, AP2A1, EIF1AY, CD79B, HLA-DRB3, LENG8, ACIN1, CWC15, RAB30, UCHL5, RARS1, UBLCP1, ZC3H4, ACADM, RAP1A, DDI2, ADO, IGHM, NDUFB8, CIBAR2, ELOB,
DNAJB11, NECAP2, REXO4, DIP2B, CLCNKB, CCDC124, SH3BP1, CYRIB, FAF2, GLTP, CPSF7, UMPS, LYPLA1, HNRNPUL2, KCMF1, MTDH, HGF, EFHD2, ZMPSTE24, CHCHD2, WARS2, C7orf25, GPS1, PDE7A, PGGT1B,
SCAMP4, ALG2, RLIG1, MAX, AIMP1, MBD2, GTF2IRD1, HIRIP3, VKORC1, PLXNA2, MARS1, ATP6V0D1, ABT1, RELB, SCFD1, RCC1, PSMB10, ZNF788P, RNF185, SPP2, ZC3H7A, NAE1, SPCS2, GM2A, LARP6,
SEC11A, GNAI3, SLC29A1, KDM6A, NDUFB10, SRRM1, CORO7, STAU2, CHMP6, HSPA14, TSPAN31, SEC24A, CDK5, CD300A, SELPLG, RAB35, RASSF5, GET4, FAS, SUMF2, FHIP2A, TSFM, DNAJC19, FBXO11, LMTK2,
BCOR, TTC21B, GSS, CDK5RAP3, CBFA2T2, CERS6, NUCB1, ATXN2L, TLK2, ARGLU1, MT-CYB, PSMA1, PPIL1, PHF21A, IDH3B, MRPS5, PDCL3, PMPCB, CD53, FAM184A, SNX6, CSPP1, NFYB, PDCD4, SNX14,
VAV1, GALK1, MIX23, PSMC6, PTTG1IP, SENP6, SWAP70, ARHGAP39, STX7, SCAMP1, THRAP3, TBX3, FCER1G, ME2, FAM149B1, IKBKG, EBI3, HACL1, TFEB, ATAD1, ATP1B1, CCDC167, PRMT5, ERAP1, PPP1R18,
DDX24, NSFL1C, FDXR, TMEM167A, PSMD14, SPCS3, BDH1, RALA, TRIM22, RELA, GNG5, LANCL1, GGCT, PTPN1, TRERF1, NDUFV2, HS2ST1, FARSB, KARS1, TIMM44, GMPPA, BAG2, REST, UFL1, WAS,
ACYP2, TMED5, WASF2, UXT, UTP3, IRF2, EVI5, PGM1, MRI1, UQCRB, EPC1, TIFA, CCS, PSMB8, BARD1, NFKB2, ZBTB2, PEPD, SRRT, UBL5, PHF12, ITGB8, TGFBRAP1, ZC3H6, ANXA7,
EPM2AIP1, SIK2, HAUS1, SNX5, NIT2, LATS1, STRAP, CD82, ENTPD1, SCARB2, BRD2, NCF4, TRMT112, ADRM1, PRPF6, DR1, UBA2, CASZ1, TNRC18, NDUFC2, SHOC2, SPTLC1, PSMD13, DNPEP, RALY,
CYB561D2, MARCKSL1, CD47, BCLAF1, EXOSC8, MTFP1, TNRC6C, CP, CHGB, RBMX2, RBX1, SEPTIN1, CD2AP, PRKAA1, PAPSS1, SNX2, FAM124A, NDUFA8, IDH3G, SAMD9, XPNPEP1, HPX, LBR, AGPAT3, LYST,
PFDN2, PDCD2L, DYNLL2, STARD13, NDUFS4, TM9SF3, HLA-G, INTS12, EIF3C, HLA-DQA2, ATP2A2, RGL2, SAR1A, POLR1F, PMM2, BCKDHB, SRP72, F11R, PUF60, ADK, COX14, MCMBP, ABI3, MAGT1, SEC11C,
ACTL6A, CRELD2, TFAM, GRWD1, EIF2A, NUP54, SREBF2, SF3B4, SLC2A5, TIMM9, SEMA4A, DNAH17, RRM2, BUB3, FAM114A2, PEX14, TSLIG1, TARDBP, TRAPPC3, TIA1, IGHV1-2, ENOPH1, LY75, SSNA1, HCCS,
UQCRQ, UBTF, EIF3D, DPP3, IFI44, CD40, TRPC1
